TFDP1 (transcription factor Dp-1)
Homo sapiens, ChEA3 tissue library, lung

Content: genes co-expressed with the factor in samples of this tissue

Co-expressed genes (300):
NXPH4, SPINDOC, IPO5, DLAT, DPYSL5, GPRIN1, MCM2, SSRP1, B4GALNT4, PIMREG, RAC3, PAQR4, ZBTB12, MAZ, SEPTIN3, ANKRD13B, MARCKSL1, CDCA5, FEN1, HNRNPUL2-BSCL2, HMX2, CHAMP1, BRSK2, CCDC92B, MTA2,
CKAP5, TUBB, PARP1, HOXC4, TRIM28, HTATSF1, NCAPD3, MAST2, FBXO41, SNRNP200, CBX2, CDK5R2, TCF19, OGDHL, KIF1A, STMN3, MCM4, NONO, HCN3, EFNA3, HDAC2, BRSK1, DRD2, ATAD3A, KCNH2,
PCNA, HMX3, RRM1, MEX3A, LMNB1, LSM14B, INA, CRMP1, RP11-381E24.1, KHDRBS1, ACTL6B, PRPF19, CELSR3, TMEM198, MCM7, FOXM1, YBX1, FANCI, RAB39A, TOPBP1, ADGRB2, MPP2, RCOR2, CBX1, HPCA,
ILF3, TIMELESS, CDC25A, KDM1A, CHAF1A, E2F1, PSD2, SMARCD1, ZWINT, GNG13, LMNB2, POU2AF2, SPAG5, NT5DC2, XKR7, DEK, FOXN4, HIRA, SMC1A, SMPD4, TMEM201, BUB1B, MCM3, POU4F1, AZGP1P1,
RCC2, PRC1, NEFH, DHX9, CUL4A, HDGF, YWHAG, ARHGEF19, SMG7, HNRNPL, CKAP2, SOWAHA, TCF3, U2AF2, SMARCB1, SEMA6C, CAPRIN1, MEN1, RECQL4, PLCB3, TMEM121B, CHRNB2, TYMS, GANAB, MCM6,
GIT1, L1CAM, MAPK8IP1, HES6, PDZD4, RSPO4, LOC102724560, FOXK2, TTLL12, HNRNPA3, PPP5C, UBQLN4, GTSE1, NDC1, MYBL2, CAMK2N2, SCAMP5, ESPL1, PODXL2, RACGAP1, PTBP1, NSD2, CARM1, SCRT1, FAM168B,
CPLX3, SHMT2, FEZF1, ASF1B, CCT3, MAGEF1, TAF4, SLC25A22, LRRC42, SAMD1, NUP188, LRRC45, RTL6, RTN3, LRRC14B, ZMYND19, NYAP1, RABL6, PPP1R14B, CNP, NUF2, NEMP1, INCENP, FH, RIMS3,
FMC1-LUC7L2, ZW10, PPM1E, EIF4H, UCK2, TMEM151B, CDK1, HOXA10, CS, CHRM4, PRRC2A, ATP5F1B, NCAPG, SCRIB, CENPB, POLA2, NCAM1, SLC7A1, DGKZ, XRCC5, SAPCD2, ADGRL1, CTD-2318O12.1, LIG1, SCRT2,
UNG, RP11-834C11.12, LARP1, FAM222A, POLD1, SYNCRIP, DTL, NCAPG2, IL17RB, LRFN4, CCT5, ASPNAT, NCAPH, RUMY2, PAICS, PLK4, AASDHPPT, BAZ1B, MACROH2A2, TCFL5, CDH24, LZTS1, POU2F3, TMEM74, STIP1,
SENP3, TUBGCP3, HEPACAM2, SERBP1, CPSF7, RASD2, IRAK1, KIFC1, MAGEA6, YWHAQ, RP1-302G2.5, SLIT1, RIMBP2, SAE1, XPO5, IPO9, ELFN2, MYT1, KHSRP, NUCLEOLIN, IGSF9, CDC45, RP4-604G5.3, PATZ1, TUBB2B,
LLGL1, TPX2, HCFC1, NCOA5, RNF26, MAPK8IP2, PPM1G, HNRNPA0, QSOX2, UBTF, XPO7, GNB1, RRP1B, WNK2, CCDC188, EIF4G1, SPTBN2, TEDC2, IGSF21, KIF2C, ICMT, DPYSL3, DONSON, NELFB, SV2A,
KIF4A, CERS6, URB2, RMI2, TMEM179, KCNC1, CCAR2, COL9A3, NKAIN1, PSMD2, PLK1, DHFR, H2AX, ALYREF, FBXO5, TRAF7, NUSAP1, SOX9, CCNE2, MDC1, XRCC6, HTR3E, RUMY4, DHX33, KCNJ4
